GO term: ATP-dependent diacylglycerol kinase activity
Species: Rattus norvegicus
Database: Gene Ontology annotations
Description: Catalysis of the reaction: a 1,2-diacyl-sn-glycerol + ATP = a 1,2-diacyl-sn-glycero-3-phosphate + ADP + H+.
Identifier: GO:0004143
Synonyms: diacylglycerol kinase activity (ATP)
Parent terms: is a lipid kinase activity; is a phosphotransferase activity, alcohol group as acceptor
Aspect: molecular function
Evidence codes: IBA biological aspect of ancestor; IDA direct assay; IEA electronic annotation; IMP mutant phenotype; ISO sequence orthology; ISS sequence or structural similarity

Genes annotated directly (11):
- Dgkg (diacylglycerol kinase, gamma): enables, IDA PMID:7809169; IEA; IBA; ISO
- Dgkq (diacylglycerol kinase, theta): enables, IMP (occurs in nuclear matrix; part of cellular response to nerve growth factor stimulus) PMID:15337525; IEA; ISS; IBA; 1 more
- Agk (acylglycerol kinase): enables, IEA; ISO
- Dgka (diacylglycerol kinase, alpha): enables, IEA; ISS; IBA; ISO
- Dgkz (diacylglycerol kinase zeta): enables, IDA PMID:8855332; IEA; IBA; ISO
- Dgke (diacylglycerol kinase epsilon): enables, IEA; IBA; ISO
- Dgkd (diacylglycerol kinase, delta): enables, IEA; ISO
- Dgkk (diacylglycerol kinase kappa): enables, IEA; IBA; ISO
- Dgkh (diacylglycerol kinase, eta): enables, IEA; IBA; ISO
- Dgkb (diacylglycerol kinase, beta): enables, IDA PMID:23949095; IDA PMID:7689223; IEA; IBA; 1 more
- Dgki (diacylglycerol kinase, iota): enables, IDA PMID:15024004; IEA; IBA; ISO
